GO term: glial cell projection elongation
Species: Canis lupus familiaris
Database: Gene Ontology annotations
Description: The process of creating an elongation or projection from a glial cell.
Identifier: GO:0106091
Parent terms: is a cell projection morphogenesis; part of glial cell development
Aspect: biological process
Evidence codes: IBA biological aspect of ancestor

Genes annotated directly (1):
- CSPG5 (chondroitin sulfate proteoglycan 5): involved in, IBA
